microRNA set: AADN04000787.1
Species: Gallus gallus
Database: miEAA, miRBase Chromosomes mature

microRNAs (2):
- gga-miR-7478-5p
- gga-miR-7478-3p
